H3K27me3 Brain Substantia Nigra
Homo sapiens, Enrichr library Epigenomics Roadmap HM ChIP-seq

Set type: genes marked by a histone modification in a cell type, from ChIP-seq
Resource: http://www.roadmapepigenomics.org/

Genes (1126):
FNDC1, B3GNT4, SLC6A13, KRTAP10-6, DBH, CRLF1, OLIG1, SCGB3A2, SACK1B, SGCZ, CST6, INHBE, ARHGAP25, GABBR2, SLFN13, ONECUT2, LUZP2, EMILIN3, DLL4, NPTX1, ADAM11, BSX, KCNS3, KRT18, KRTAP12-2,
KRTAP10-8, SLC27A6, LILRA6, IL1RN, ADAMTS16, PIP5K1B, STAC, LRRC55, PAQR5, ICAM5, PLAU, MIR9-2, DYSF, CDH16, CTSG, SIDT1, SORCS3, UTS2R, CPNE6, NPW, HOOK1, RBM41, MIR146B, MALL, MYO1F,
GPR88, CHAD, WTIP, GFRA3, HOPX, F2RL1, KCP, NPPC, EMILIN2, CNTNAP5, PDLIM3, CERKL, SRD5A2, KRTAP1-1, UGT3A2, GBGT1, LAD1, SIX2, RBFOX1, CYP2S1, MIR376C, TTR, GALR3, ATP1B2, SPRR2B,
GPR158, BMPR1B, TEAD2, SYT14, KRTAP9-3, SLC35F3, TEC, SPRR2G, STYK1, MIR34B, CCL2, RFPL3, NKX2-3, NBL1, GNL3L, SST, SUSD1, GIPC3, MAGEB4, LAMP5, STX1B, PCDH7, CAMK2N2, RTN4RL1, HBA2,
OR52E6, HRH2, SLC8A2, ACADL, WFDC10A, TCHH, OR52K1, FSCN2, SLN, POU3F4, XKR4, PTH2R, BATF, PRTN3, DENND3, XKR7, GALP, RIMS1, STK33, S100A11, CRIP1, GFRA1, PBK, SALL2, YPEL4,
VSX1, HTR2C, MIR411, RFTN1, EVC2, TRIM54, LCE1C, CYP11A1, ACOT12, GALNTL6, MYCT1, GLB1L3, CA4, HAS1, SVEP1, KCNJ8, PCSK9, SLC9A3, ASTN1, ABCB4, TG, PRDM13, KPRP, MTUS1, HSPA12A,
TFAP2E, CLDN1, DPP10, PODN, MICOS10-NBL1, CRYBB2, GRIN3B, GIMAP5, NOL4, LRRN2, EPHX3, HSPB2, SLC6A2, ACTL9, SRMS, HAP1, SLC10A4, TMEM132C, VSX2, RNF223, NANOGP8, GNG13, LRRC8E, FZD10, OR5I1,
AQP1, KCNN4, L3MBTL1, SLC47A2, ADRA2B, NMS, GIPR, GPR153, MASP1, EREG, UGT3A1, ADAMTS14, TNFSF9, F3, GLRA1, NKX1-2, CHIT1, TAS2R7, NANOG, EXPH5, ADRA1B, RHBG, FRAS1, PIP, IL18RAP,
OR4M2B, PLCXD3, GAD1, TSPAN13, AMIGO2, EPHA7, VEPH1, CADM3, POU4F3, KRTAP3-3, PRSS56, CHRNA2, CRNN, LCN10, HKDC1, SLC16A5, SPOCK3, CPXM2, COL14A1, SBSN, PCDHA2, LAYN, SLFN14, CNN2, PRSS3,
EPN3, FLT3, OR1N2, SLC30A8, HS3ST3A1, APOE, HTR5A, P2RX2, SLC25A48, PRSS2, OR10A2, NEFH, MFSD2B, HES2, GJA4, LILRA1, UGT1A5, SMPDL3B, NRG3, NXPH2, COCH, VCAN, SPRR2E, FCRL2, CLDN5,
KIF26B, NPPB, GRIP2, UNC13A, PYY3, IGF1, LRIT2, HBA1, PCP4L1, HDC, CNGA3, ATP6V0A4, ALPI, FATE1, PF4, SFRP2, KRT74, TM6SF2, TFF3, TRPC7, UNC80, AMBP, ZAR1, PDLIM1, PRLH,
IDH3G, IGF2BP1, TTLL10, ABCC3, SLC2A14, IRX4, OR8B8, PLEKHG6, A4GALT, FILIP1, PRRX2, GAL3ST3, NMUR1, SOX7, UPB1, OXTR, OPRK1, LIPM, BARX1, TBX20, SLC38A4, TMEM196, LRRK1, EFNA2, ACP5,
KRTAP5-5, EGFL7, CXCR1, CMTM7, GAL3ST4, CSPG4, PROK1, CIZ1, SCGB1C1, SLC4A11, UGT1A4, PIR, ELOVL7, MAST3, PTGER2, VWA5B2, KRTAP9-8, ELMOD1, CYB5R2, AMPH, NPFFR2, KLHL35, TNFAIP2, FGF23, CYYR1,
FADS6, TIMP3, CCL23, OR4K1, OVCH2, CBLC, FABP1, CCDC166, COL24A1, SSTR5, ADAM6, KCNJ15, FBLIM1, CCL15, DEGS2, HTR7, NPAS2, RASEF, KRTAP5-10, COL6A5, SPINT1, CADPS, LYN, PRLHR, TPM1,
EGF, OLFM2, LRRC38, GSG1L, LMOD1, TRPM8, GABRB3, NAGS, NMBR, TNK1, RSPO2, COL7A1, KRTAP1-5, PNMA3, DOC2B, RAB38, CD34, NKX6-3, ARHGEF26, PDYN, CCND1, COL4A2, GPR139, SLC15A1, E2F8,
ZNF880, PFN3, SYT2, FIBIN, ARL5C, IL19, GHR, RNF39, DNAH11, ROR2, CELSR1, TMEM51, HOXC9, ST8SIA2, MNX1, OR52E8, OXR1, GPRC5C, PARD3, MYCN, FBP1, KCNIP4, MT1X, RBFOX3, FXYD6P3,
PLA2G7, TNFRSF10C, CLVS2, AIFM3, MIR299, ANKK1, VWC2, DBX1, AQP4, SP5, RORA, CRISP2, TMEM176A, COX4I2, LILRB5, SLC22A2, CHMP4C, DRD3, CDH12, ATP2B2, LCE1B, DEFB135, FGF5, ARHGAP6, NPHS1,
F13A1, CDO1, SIX4, LRRC10B, SAMD10, KIF17, GDF7, NKAIN4, SLC6A3, NRCAM, SIM2, SOWAHB, RFPL4A, RAB27B, NTF4, CRYBB1, ACAN, CHRM4, PPBP, MUC5B, RTBDN, LRRC25, PRKAG3, COL4A1, LRRTM3,
MIR130B, TTC39A, LRRC30, NMNAT2, TBX15, KRTAP10-11, SPACA3, WNT5A, OR10A6, LRRN4, ADAMTS15, UCMA, SLC46A2, DCLK1, DRD4, LCE1F, BHLHA9, BEST2, ANKRD29, IL12RB2, IL36A, PCDHGA1, BMP4, ACSS3, SSR4,
RAP1GAP, LRRC3, PTGER4, MIR504, ST8SIA4, RHOXF1, SSTR2, GAD2, MEOX2, COMP, SLFN12L, RGS22, MRGPRX3, FOXI3, LHFPL3, SYK, FOXJ1, MLXIPL, NOS1, TNFRSF10A, CD3E, ALOX15, TUBA8, NFE2, TMEM45B,
KCNG3, TRPA1, SYBU, TBX4, PHKA2, CELF5, TMEM213, CALY, RAB3C, ATRNL1, ILDR1, MMP28, OR1I1, RCAN3, CRTAC1, RASSF10, ACTA1, COL6A3, DOC2A, FAM20A, FETUB, CNR1, TGFBI, SERPINE1, TTC9B,
HS6ST3, SACK1C, SV2C, SLFN12, COL5A3, ABCC8, TNC, RXRG, FGF4, LY75-CD302, TBL1Y, ADCY8, ESX1, CARD10, PHLDA2, ADRA2A, KCNE3, IL1R2, SPRR2A, WNT3A, TPM3, BOC, BICC1, VIM, ASCL4,
TEX15, COL5A1, MSI1, GABRG2, TNFRSF10D, ERN2, CAMSAP3, CFAP144P1, CKM, SCUBE3, CHRDL1, NRG1, KIF7, GPR50, MCF2L, GABRA4, SMO, CACNA1A, CDK15, NDNF, SERPINA10, SHISA3, AWAT2, SLC36A2, GJA5,
FAM162B, PHEX, CNTNAP2, DKK2, MYH2, TMEM100, SLC24A4, KRTAP9-7, NNMT, KRTAP9-2, CIDEA, GPR149, TBX21, PCDHA9, TCL1B, PALMD, C1QTNF1, ISLR2, TRPC6, DACH2, NTN3, CXCL14, GIP, MIR218-2, MT2A,
SCGB3A1, STC1, LRP2, SLITRK2, TGFB1, CLDN9, CDH13, UNC5D, EDA2R, GPR6, LILRA3, WFDC9, KRTAP10-10, RGS7BP, SLC2A3, OR10A5, C1QC, FBLN2, COXFA4L2, GABRA2, SPINK2, IL10, BAIAP2L1, LRCH2, PAX4,
RBMS1, FXYD6, LINGO3, ST8SIA1, PID1, CMA1, NTS, SLC26A8, NKX6-1, VSNL1, NCAN, INSM1, SCEL, LSR, WNT7A, FAM184B, HS3ST1, NKAPL, MIR190B, DYDC2, GABRG3, KRT83, CLDN18, HTR1B, BEGAIN,
SACK1G, KCNH7, SLC17A3, DSCAML1, SULT2A1, ADAM8, FOXQ1, MRGPRX2, LZTS1, SHISA2, TNFRSF18, CERS3, GNAS, PF4V1, CNFN, AXL, DPYSL3, GRIP1, PTPRR, ST8SIA6, GALNT3, DGKI, COL5A2, LIPG, PIRT,
ADCY4, GP5, RBPJL, HPSE, CCR2, PROKR1, EPS8L1, FBXO41, TRPM1, ADRB1, PTCHD1, SYNPR, KRTAP5-2, EPHB4, SEC14L3, B4GALNT3, CLEC6A, RETN, OR4M2, CYP4X1, TBL1X, CRHBP, FFAR2, TMEM176B, BDKRB2,
TMEM26, TRPC5, KCNJ3, SIX3, DKKL1, GJB2, KSR2, GUCY1B2, ADAMTSL3, ACSL4, LOX, FOXD2, R3HDML, KCNG4, MMP3, RFPL4AL1, WNT9B, MAGEB1, NRP1, ISM2, WNK2, KLK13, UGT1A3, NYAP2, KRTAP10-5,
LY6E, KCNF1, SPATA3, DMBT1, BRS3, FREM3, TMEM235, KRTAP9-4, KRTAP1-3, NPNT, MIR379, LILRB1, VSTM5, BPIFC, DPYSL5, C1QL3, ALDH1A3, WNT3, SLC4A3, HAPLN1, ALPP, KCNA5, RAB20, PCSK1, RFX6,
SH3GL3, ISL1, DGKZ, SLC7A14, PKP2, CHN2, DPP6, ZBTB7C, MCHR1, VASH2, KLHL29, OR6S1, PRKCG, CLCN4, ADAM30, DCC, FCAMR, CASR, CARD11, CACNG7, ARHGEF6, KRTDAP, INPP4B, GCM2, RPRML,
NEFM, WFDC10B, GCKR, GDF10, TRIM67, PNMT, DPP4, MYOM3, LILRA4, SNX16, PDGFRA, ALPL, ANKRD34B, CDH7, SPRR2F, KRT9, CHST11, C1QTNF2, MXRA8, UNC13C, ASCL2, OFD1, FIGLA, MIR1247, CASKIN1,
IFITM1, OR52K2, PTGIS, DAPK1, GMNC, VSTM2L, MAPK13, KL, SLCO2A1, ITGA11, RXFP3, RP1L1, CRX, GALNT14, LECT2, CUX2, PPIC, SLC16A10, ABHD12B, CDH5, RFPL1, SORBS2, FERD3L, SLC22A16, OR4M1,
EPX, GRM6, RGL3, ATP8A2, SEZ6, ERC2, FOXG1, LRRC71, TERT, LIF, THBS1, PIK3R5, IKZF3, FXYD5, PTGES, MLC1, KLHDC7B, DRC11, ART5, KRTAP9-9, KRT33A, ACE, DOK7, KRTAP10-2, CTXN2,
CBX2, KRTAP5-7, IL17C, SLFN11, SLC32A1, MIR34C, TMEM151B, SEMA6D, MAL2, RAD51AP2, TIPE3, STXBP2, LOXL2, CABP2, OVGP1, KRT78, MYH11, SUN3, SLITRK1, SP7, DMRT3, GJB6, TMPRSS13, CACNB4, NEFL,
MATK, RBPMS2, MIR377, FGD3, TCHHL1, SCUBE1, WNT11, RFPL2, CHST13, SLC5A7, SCGB1C2, WIPF3, BARHL2, NKAIN3, PYY, DACT2, NFATC2, PNOC, CFAP144, TFAP2B, ATP2C2, CDX2, SLC6A11, CHRNA3, GSC2,
SIGIRR, CST3, LILRA2, SHISA8, RPP25, SLC47A1, PALM3, RBP4, SCIN, CPLX3, SLC27A2, CXCR4, EXOC3L2, GNG4, ITGA8, KCNMB2, NEBL, ITIH2, CPXM1, MRGPRG, FGF10, KRT16, SULT4A1, SLC12A8, DIO3,
OR51F2, LRRC61, SLC16A3, OCA2, PRSS3P2, GFRA2, ANXA3, BSPH1, CLDN3, MYOCD, TOX3, BTC, SYPL2, MRGPRF, GATA4, NTM, CD70, SCML4, LEP, KRTAP10-3, PRSS55, ALPG, RHOH, GABRD, SLAMF8,
QRFPR, TTC22, NTSR1, OR52E2, FST, SLC6A4, CALCR, LCN9, OVOL2, MYH6, MTMR1, RYR2, MCOLN3, CSMD1, BTG4, KLHL1, NIPAL1, OTC, IL4R, SPRR2D, HDX, KRTAP1-4, OR2Y1, MAGEL2, CRTAM,
FOXF2, FRZB, CHST4, OR52D1, KRT75, NMU, GSDMA, KRT222, RNF207, PERP, NRXN1, BAIAP3, PRR15, IRX1, IFITM3, PPP1R1A, ARPP21, LAMP3, CLEC14A, GPR83, MGAT5B, LY75, SPHKAP, PTPRO, CACNB2,
ETS1, ARTN, ADAMTS20, ANKRD55, NCALD, AWAT1, SEC14L4, IRX6, DYDC1, SLC40A1, SH3RF2, ATP1B4, TM4SF5, KRTAP12-3, TNFRSF10B, LHCGR, NPTX2, SPATA18, KRTAP10-12, PATE1, DPYS, PDE1C, PIK3CD, PRSS50, LILRB2,
SYCP1, CYP1B1, LRRC3B, IL33R, TMEM163, PTPRU, CDH6, KLRG2, ANPEP, ARHGAP8, MIR483, TUBB6, CDKL5, SORCS1, KRTAP10-4, CNTN2, SHE, PRX, KCNS1, SP8, SLC17A8, EMB, KLK1, CCKBR, SKOR1,
ADAMTS5, MOXD1, FBXL16, HCN1, PCDHGC4, LMX1A, PPARG, GRP, FRMPD1, KRTAP9-6, CHST15, AP1M2, KCNS2, EPB41L4B, GABRB2, KISS1, KRTAP10-9, ANTXR1, ALOX5, APLN, IGFN1, ESM1, IRF8, GRM1, KRT28,
TREML4, RAB11FIP1, HFM1, KRTAP10-1, TTC34, DOCK2, OR2W1, CASP14, BARHL1, MEGF11, DOK6, AQP3, C1QTNF4, RASL10A, SLC22A7, PDE1B, CNTN5, MYH4, PRSS1, ABCG4, LCE1E, ELAVL2, MDFI, PTHLH, PLD5,
RAG1, SDR42E1, ABO, PEX5L, RBM46, F11R, CD164L2, RIMS2, C2CD4C, MYO1B, CGREF1, KCND2, SNAI2, TLR2, ATP2A3, PRRX1, GPR26, CHP2, SYT1, NANOGP1, PTCHD3, MAGEB2, TMEM151A, CLEC2L, NOTO,
RASSF6
